Relations of Homo sapiens NRBF2 in curated interaction databases, through Pathway Commons

NRBF2 interacts with ASXL1 (BioGRID) [PMID 32683582]; ATG14 (IntAct/BioGRID) [PMID 20562859, 24785657, 24849286, 25086043, 26186194, 28059666 and 4 more]; ATL3 (BioGRID) [PMID 35271311]; BECN1 (IntAct/BioGRID) [PMID 20562859, 24785657, 24849286, 25086043, 26186194, 26496610 and 3 more]; C1orf216 (IntAct/BioGRID) [PMID 25416956]; CALCOCO2 (BioGRID) [PMID 26186194]; CCDC183 (IntAct/BioGRID) [PMID 26186194, 28514442, 33961781]; CCM2 (BioGRID) [PMID 33961781]; CCNC (IntAct/BioGRID) [PMID 32296183]; CDC23 (IntAct/BioGRID) [PMID 32296183]; CEP128 (IntAct/BioGRID) [PMID 26638075]; CEP44 (IntAct/BioGRID) [PMID 26638075]; CNOT9 (BioGRID) [PMID 29395067]; CPVL (IntAct/BioGRID) [PMID 20562859]; DDA1 (IntAct) [PMID 20562859]; EIF1AX (BioGRID) [PMID 33961781]; EWSR1 (BioGRID) [PMID 24999758]; FBF1 (IntAct/BioGRID) [PMID 26638075]; GALT (IntAct/BioGRID) [PMID 26186194, 28514442, 33961781]; HECTD1 (BioGRID) [PMID 29511261]; HNF4A (HPRD) [PMID 10786636]; IKBKG (IntAct/BioGRID) [PMID 20098747]; IQCJ-SCHIP1 (BioGRID) [PMID 33961781]; KBTBD4 (BioGRID) [PMID 33417871]; KDM1A (IntAct/BioGRID) [PMID 32296183].
NRBF2 interacts with KRT8 (BioGRID) [PMID 34079125]; MTCL3 (IntAct/BioGRID) [PMID 26186194, 28514442, 33961781]; NAA25 (BioGRID) [PMID 33961781]; NAA40 (BioGRID) [PMID 33916271]; NPM1 (BioGRID) [PMID 10786636]; OVOL2 (BioGRID) [PMID 35896951]; PA2G4 (IntAct/BioGRID) [PMID 20562859]; PAXBP1 (BioGRID) [PMID 33961781]; PBLD (BioGRID) [PMID 33961781]; PGK1 (IntAct/BioGRID) [PMID 20562859]; PIK3C3 (IntAct/BioGRID) [PMID 20562859, 24785657, 24849286, 25086043, 26186194, 28059666 and 2 more]; PIK3R4 (IntAct/BioGRID) [PMID 24785657, 24849286, 25086043, 26186194, 28059666, 28514442 and 3 more]; PMF1 (IntAct/BioGRID) [PMID 28514442, 33961781]; PML (BioGRID) [PMID 10786636]; POLR1C (BioGRID) [PMID 35271311]; PPARA (BioGRID/HPRD) [PMID 10786636]; PRKAA2 (IntAct/BioGRID) [PMID 32296183]; RAB14 (BioGRID) [PMID 35271311]; RARA (BioGRID/HPRD) [PMID 10786636]; RB1CC1 (BioGRID) [PMID 28059666]; RHOU (BioGRID) [PMID 26598620]; RPTOR (BioGRID) [PMID 28059666]; RXRA (BioGRID/HPRD) [PMID 10786636]; SASS6 (IntAct/BioGRID) [PMID 26638075]; SCHIP1 (BioGRID) [PMID 33961781].
NRBF2 interacts with SCOC (IntAct/BioGRID) [PMID 28514442, 33961781]; SEC13 (BioGRID) [PMID 35271311]; SEC24D (BioGRID) [PMID 35271311]; SEPTIN10 (BioGRID) [PMID 34079125]; SHANK3 (IntAct/BioGRID) [PMID 21653829]; SPTLC1 (BioGRID) [PMID 35271311]; SQSTM1 (BioGRID) [PMID 34079125]; STYK1 (BioGRID) [PMID 31696776]; SWSAP1 (IntAct) [PMID 31665741]; TAF12 (BioGRID) [PMID 35271311]; TGFBRAP1 (IntAct/BioGRID) [PMID 26186194, 28514442, 33961781]; THRB (BioGRID/HPRD) [PMID 10786636]; TSC1 (IntAct/BioGRID) [PMID 21653829]; ULK1 (IntAct/BioGRID) [PMID 20562859, 28059666]; UNK (BioGRID) [PMID 29395067]; UQCC1 (BioGRID) [PMID 33961781]; USP11 (BioGRID) [PMID 34600886]; VASP (BioGRID) [PMID 34079125]; VPS33A (BioGRID) [PMID 29778605].